regulation of activated T cell proliferation
Homo sapiens, miEAA, miRPathDB GO Biological process mature

microRNAs (1):
- hsa-miR-148a-3p
